# UFD1-NPL4 complex

Organism: Xenopus tropicalis
Source: Gene Ontology annotations
Aspect: cellular component
Evidence codes: IEA electronic annotation

A dimeric protein complex that contains the co-factors for the ATPase VCP/p97 (Cdc48p in budding yeast). In mammals, this complex consists of UFD1L (UFD1) and NPLOC4 (NPL4). In budding yeast, the complex is a dimer of Ufd1p and Npl4p.

Genes annotated directly (1):
- ufd1 (ubiquitin recognition factor in ER associated degradation 1): part of, IEA

Identifier: GO:0036501
Synonyms: Npl4p-Ufd1p complex; Ufd1-Npl4 binary complex; Ufd1-Npl4 cofactor complex; Ufd1/Npl4 complex; UFD1L-NPLOC4 complex
Parent terms: is a protein-containing complex; part of cytoplasm
